# Leukemia, Megakaryoblastic, of Down Syndrome

Organism: Homo sapiens
Source: DisGeNET, curated associations
Class: Neoplastic Process

Associated genes (8):
- EZH2 (enhancer of zeste 2 polycomb repressive complex 2 subunit): score 0.30; CTD; 1 papers
- NRAS (NRAS proto-oncogene, GTPase): score 0.30; CTD; 1 papers
- RAD21 (RAD21 cohesin complex component): score 0.30; CTD; 1 papers
- TP53 (tumor protein p53): score 0.30; CTD; 1 papers
- DCAF7 (DDB1 and CUL4 associated factor 7): score 0.30; CTD; 1 papers
- CTCF (CCCTC-binding factor): score 0.30; CTD; 1 papers
- STAG2 (STAG2 cohesin complex component): score 0.30; CTD; 1 papers
- KANSL1 (KAT8 regulatory NSL complex subunit 1): score 0.30; CTD; 1 papers

UMLS: C1860789
